GPATCH2L (Homo sapiens): relations recorded in MSigDB transcription factor motif sets

GPATCH2L has its expression controlled by ELK1; ESRRA; MAZ; STAT1; TCF3.